abnormal tumor vascularization
Mus musculus (genes given as human orthologs), Harmonizome dataset MPO Gene-Phenotype Associations

aberrant process of blood vessel formation and the subsequent remodeling process within and/or around tumors (Mammalian Phenotype Ontology, MP_0010144)

Link: http://www.informatics.jax.org/searches/Phat.cgi?id=MP:0010144
Set type: phenotype
Association: gene-phenotype associations from phenotyping studies of knockout mice
Measurement: association by various assays depending on phenotype

Genes (15):
- ARHGEF4 (Rho guanine nucleotide exchange factor 4)
- ITGB3 (integrin subunit beta 3)
- CCM2L (CCM2 like scaffold protein)
- IFNGR1 (interferon gamma receptor 1)
- PLD1 (phospholipase D1)
- ANXA1 (annexin A1)
- IL1B (interleukin 1 beta)
- RRAS (RAS related)
- H2AX (H2A.X variant histone)
- IL1A (interleukin 1 alpha)
- S1PR2 (sphingosine-1-phosphate receptor 2)
- STARD13 (StAR related lipid transfer domain containing 13)
- IDH2 (isocitrate dehydrogenase (NADP(+)) 2)
- ADAMTS12 (ADAM metallopeptidase with thrombospondin type 1 motif 12)
- IL12RB2 (interleukin 12 receptor subunit beta 2)
